# increased csf protein

Organism: Homo sapiens
Source: Harmonizome dataset HPO Gene-Disease Associations
Set type: phenotype
Association: gene-phenotype associations by mapping disease genes to disease phenotypes
Measurement: association by data aggregation

Increased concentration of protein in the cerebrospinal fluid. (Human Phenotype Ontology, HP_0002922)

Genes (17):
- ARSA (arylsulfatase A)
- CD59 (CD59 molecule (CD59 blood group))
- EGR2 (early growth response 2)
- GALC (galactosylceramidase)
- GFAP (glial fibrillary acidic protein)
- MPZ (myelin protein zero)
- OCLN (occludin)
- PHYH (phytanoyl-CoA 2-hydroxylase)
- PMP22 (peripheral myelin protein 22)
- POLG (DNA polymerase gamma, catalytic subunit)
- PRF1 (perforin 1)
- PRX (periaxin)
- PSAP (prosaposin)
- RANBP2 (RAN binding protein 2)
- SLC12A6 (solute carrier family 12 member 6)
- SUMF1 (sulfatase modifying factor 1)
- TTR (transthyretin)

Link: http://compbio.charite.de/hpoweb/showterm?id=HP:0002922
